Organism: Rattus norvegicus
Source: Rat Genome Database disease ontology annotations
Evidence codes: ISO sequence orthology; ISS sequence or structural similarity

Genes annotated directly (1):
- Litaf (lipopolysaccharide-induced TNF factor): ISO from CTD; ISO from OMIM; ISO from ClinVar PMID:12525712; 1 more

Disease: Charcot-Marie-Tooth disease type 1C
A Charcot-Marie-Tooth disease type 1 that has material basis in heterozygous mutation in the LITAF gene on chromosome 16p13.
Identifier: DOID:0110151
Synonyms: Charcot-Marie-Tooth disease, demyelinating, type 1C; CHARCOT-MARIE-TOOTH DISEASE, TYPE IC; Charcot-Marie-Tooth neuropathy, type 1C; CMT1C; CMT, slow nerve conduction type C; hereditary motor and sensory neuropathy type 1C
Parent terms: is a Charcot-Marie-Tooth disease type 1; is a autosomal dominant disease
